hereditary spastic paraplegia 76
Rattus norvegicus, Alliance of Genome Resources disease annotations

A hereditary spastic paraplegia that has material basis in mutation in the CAPN1 gene on chromosome 11q13.

Identifier: DOID:0110821
Synonyms: autosomal recessive hereditary spastic paraplegia-76; autosomal recessive spastic paraplegia 76; autosomal recessive spastic paraplegia type 76; spastic paraplegia-76; SPG76; spinocerebellar ataxia, CAPN1-related
Parent terms: is a autosomal recessive disease; is a hereditary spastic paraplegia
Evidence codes: IEA electronic annotation

Associated genes (6):
- Capn1 (calpain 1): implicated via orthology, IEA based on CAPN1 (Hsa), CalpB (Dme)
- Capn11 (calpain 11): implicated via orthology, IEA based on CalpB (Dme)
- Capn3 (calpain 3): implicated via orthology, IEA based on CalpB (Dme)
- Capn2 (calpain 2): implicated via orthology, IEA based on CalpB (Dme)
- Capn8 (calpain 8): implicated via orthology, IEA based on CalpB (Dme)
- Capn12 (calpain 12): implicated via orthology, IEA based on CalpB (Dme)
